Organism: Mus musculus
Source: miEAA, miRTarBase mature

microRNAs (8):
mmu-let-7b-5p, mmu-miR-129-5p, mmu-miR-149-5p, mmu-miR-15a-5p, mmu-miR-26a-5p, mmu-miR-297a-5p, mmu-miR-340-5p, mmu-miR-5101

microRNA set: Synj1
